3'-UTR-mediated mRNA stabilization
Nakaseomyces glabratus CBS 138, Gene Ontology annotations

An mRNA stabilization process in which one or more RNA-binding proteins associate with the 3'-untranslated region (UTR) of an mRNA.

Identifier: GO:0070935
Synonyms: 3'-untranslated region-mediated mRNA stabilization
Parent terms: is a mRNA stabilization
Aspect: biological process
Evidence codes: IEA electronic annotation

Genes annotated directly (1):
- CAGL0K07117g: acts upstream of or within, IEA
